lamellar body
Mus musculus, Gene Ontology annotations

A membrane-bounded organelle, specialized for the storage and secretion of various substances (surfactant phospholipids, glycoproteins and acid phosphates) which are arranged in the form of tightly packed, concentric, membrane sheets or lamellae. Has some similar properties to, but is distinct from, a lysosome.

Identifier: GO:0042599
Synonyms: lamellar granule; membrane-coating granule
Parent terms: is a secretory granule
Child terms with annotated genes: alveolar lamellar body (11); epidermal lamellar body (4); lamellar body membrane (4)
Aspect: cellular component
Evidence codes: IEA electronic annotation; ISO sequence orthology

Genes annotated directly (6):
- Abca3 (ATP-binding cassette, sub-family A member 3): located in, IEA; ISO
- Clip2 (CAP-GLY domain containing linker protein 2): located in, ISO
- Krtdap (keratinocyte differentiation associated protein): located in, IEA; ISO
- Napa (N-ethylmaleimide sensitive fusion protein attachment protein alpha): located in, ISO; IEA
- Nsf (N-ethylmaleimide sensitive fusion protein): located in, ISO
- Smpd1 (sphingomyelin phosphodiesterase 1, acid lysosomal): located in, ISO; IEA

Further genes annotated to more specific terms (14):
Abca12, Anxa7, Ctsh, Klk5, Klk7, Lamp1, Lamp3, Napsa, Rab14, Rab7, Sftpb, Sftpc, Spink5, Tmem63b
